# NRIP1 (nuclear receptor interacting protein 1)

Organism: Homo sapiens
Source: TransmiR v3, ChIP-seq

Level 1: binding at a predicted promoter (175):
hsa-let-7a-3 hsa-let-7b hsa-let-7f-2 hsa-mir-10396a hsa-mir-10399 hsa-mir-10401 hsa-mir-11401 hsa-mir-12117 hsa-mir-12118 hsa-mir-12122 hsa-mir-12128 hsa-mir-12132 hsa-mir-12136 hsa-mir-1237 hsa-mir-1243 hsa-mir-1244-1 hsa-mir-1258 hsa-mir-1284 hsa-mir-1303 hsa-mir-1305 hsa-mir-153-2 hsa-mir-185 hsa-mir-1910 hsa-mir-1913 hsa-mir-1914
hsa-mir-192 hsa-mir-194-2 hsa-mir-196a-2 hsa-mir-203b hsa-mir-2278 hsa-mir-23a hsa-mir-23b hsa-mir-24-1 hsa-mir-24-2 hsa-mir-27a hsa-mir-27b hsa-mir-28 hsa-mir-3128 hsa-mir-3134 hsa-mir-3148 hsa-mir-3150a hsa-mir-3150b hsa-mir-3155b hsa-mir-3168 hsa-mir-3173 hsa-mir-3174 hsa-mir-3180-1 hsa-mir-3180-2 hsa-mir-3180-3 hsa-mir-3180-4
hsa-mir-3188 hsa-mir-3193 hsa-mir-3196 hsa-mir-3197 hsa-mir-320b-1 hsa-mir-326 hsa-mir-335 hsa-mir-33b hsa-mir-3619 hsa-mir-3621 hsa-mir-3622b hsa-mir-3648-1 hsa-mir-3648-2 hsa-mir-3657 hsa-mir-365b hsa-mir-3664 hsa-mir-3670-1 hsa-mir-3670-2 hsa-mir-3670-3 hsa-mir-3670-4 hsa-mir-3679 hsa-mir-3688-2 hsa-mir-378h hsa-mir-3936 hsa-mir-3972
hsa-mir-3975 hsa-mir-4256 hsa-mir-4259 hsa-mir-4267 hsa-mir-4284 hsa-mir-4308 hsa-mir-4328 hsa-mir-4427 hsa-mir-4429 hsa-mir-4471 hsa-mir-4492 hsa-mir-4505 hsa-mir-4513 hsa-mir-4530 hsa-mir-4634 hsa-mir-4637 hsa-mir-4669 hsa-mir-4686 hsa-mir-4708 hsa-mir-4725 hsa-mir-4726 hsa-mir-4729 hsa-mir-4734 hsa-mir-4758 hsa-mir-4761
hsa-mir-4763 hsa-mir-4767 hsa-mir-4790 hsa-mir-4799 hsa-mir-4802 hsa-mir-483 hsa-mir-5009 hsa-mir-5093 hsa-mir-5094 hsa-mir-5189 hsa-mir-548c hsa-mir-548e hsa-mir-548o hsa-mir-548s hsa-mir-548v hsa-mir-548z hsa-mir-550a-2 hsa-mir-550b-1 hsa-mir-550b-2 hsa-mir-563 hsa-mir-5684 hsa-mir-5694 hsa-mir-5698 hsa-mir-5700 hsa-mir-5707
hsa-mir-587 hsa-mir-595 hsa-mir-603 hsa-mir-6077 hsa-mir-608 hsa-mir-6081 hsa-mir-612 hsa-mir-616 hsa-mir-625 hsa-mir-642a hsa-mir-646 hsa-mir-647 hsa-mir-6529 hsa-mir-661 hsa-mir-663a hsa-mir-6724-1 hsa-mir-6724-3 hsa-mir-6726 hsa-mir-6728 hsa-mir-6730 hsa-mir-6744 hsa-mir-6753 hsa-mir-6754 hsa-mir-6762 hsa-mir-6773
hsa-mir-6777 hsa-mir-6787 hsa-mir-6791 hsa-mir-6810 hsa-mir-6813 hsa-mir-6815 hsa-mir-6821 hsa-mir-6825 hsa-mir-6829 hsa-mir-6843 hsa-mir-6859-4 hsa-mir-6860 hsa-mir-6871 hsa-mir-6882 hsa-mir-6887 hsa-mir-7853 hsa-mir-7973-2 hsa-mir-7976 hsa-mir-8082 hsa-mir-92b hsa-mir-98 hsa-mir-9898 hsa-mir-9902-2 hsa-mir-9903 hsa-mir-9986

Level 2: binding at a promoter supported by high-throughput data (40):
hsa-mir-1236, hsa-mir-182, hsa-mir-183, hsa-mir-203a, hsa-mir-21, hsa-mir-3064, hsa-mir-3116-1, hsa-mir-4263, hsa-mir-4436b-1, hsa-mir-4448, hsa-mir-4457, hsa-mir-4485, hsa-mir-4498, hsa-mir-4506, hsa-mir-4512, hsa-mir-4647, hsa-mir-4663, hsa-mir-4664, hsa-mir-4756, hsa-mir-4760, hsa-mir-4774, hsa-mir-5047, hsa-mir-551a, hsa-mir-571, hsa-mir-576,
hsa-mir-591, hsa-mir-614, hsa-mir-640, hsa-mir-6508, hsa-mir-6776, hsa-mir-6809, hsa-mir-6811, hsa-mir-6814, hsa-mir-6816, hsa-mir-6827, hsa-mir-6844, hsa-mir-6846, hsa-mir-6872, hsa-mir-8085, hsa-mir-96
